# GOBP_CIRCADIAN_SLEEP_WAKE_CYCLE_SLEEP

Organism: Homo sapiens
Source: MSigDB 2026.2.Hs, GO biological process

circadian sleep/wake cycle, sleep

Members (21):
- ADA (adenosine deaminase)
- ADORA1 (adenosine A1 receptor)
- ADORA2A (adenosine A2a receptor)
- ADRB1 (adrenoceptor beta 1)
- CARTPT (CART prepropeptide)
- CHRNB2 (cholinergic receptor nicotinic beta 2 subunit)
- CRH (corticotropin releasing hormone)
- CSF2 (colony stimulating factor 2)
- DRD2 (dopamine receptor D2)
- FXR1 (FMR1 autosomal homolog 1)
- GHRH (growth hormone releasing hormone)
- GHRHR (growth hormone releasing hormone receptor)
- GHRL (ghrelin and obestatin prepropeptide)
- KCNA2 (potassium voltage-gated channel subfamily A member 2)
- MTNR1B (melatonin receptor 1B)
- NMU (neuromedin U)
- PARP1 (poly(ADP-ribose) polymerase 1)
- PER3 (period circadian regulator 3)
- PLN (phospholamban)
- PTGDS (prostaglandin D2 synthase)
- PTGER1 (prostaglandin E receptor 1)

Exact source: GO:0050802
